Organism: Homo sapiens
Source: Harmonizome dataset TISSUES Text-mining Tissue Protein Expression Evidence Scores
Set type: tissue
Association: protein-tissue associations from automated text-mining of biomedical literature
Measurement: association by text-mining

Genes (13):
- ESYT1 (extended synaptotagmin 1)
- GUSB (glucuronidase beta)
- LIN9 (lin-9 DREAM MuvB core complex component)
- PARVA (parvin alpha)
- RGS2 (regulator of G protein signaling 2)
- PIK3CA (phosphatidylinositol-4,5-bisphosphate 3-kinase catalytic subunit alpha)
- MYD88 (MYD88 innate immune signal transduction adaptor)
- TLR2 (toll like receptor 2)
- EDN1 (endothelin 1)
- GSTA3 (glutathione S-transferase alpha 3)
- GSTA4 (glutathione S-transferase alpha 4)
- GSTA2 (glutathione S-transferase alpha 2)
- GSTA1 (glutathione S-transferase alpha 1)

Gene set: phellogen
Meristematic tissue in plants, giving rise to cork (phellem) and phelloderm cells. (BRENDA Tissue and Enzyme Source Ontology, BTO_0003379)
